X-linked lissencephaly 2
Drosophila melanogaster, Alliance of Genome Resources disease annotations

A lissencephaly characterized by structural brain anomalies, early-onset intractable seizures, severe psychomotor retardation, and ambiguous genitalia that has material basis in mutation in ARX on chromosome Xp21.3.

Identifier: DOID:0112238
Synonyms: hydranencephaly and abnormal genitalia; hydranencephaly with abnormal genitalia; LISX2; XLAG; XLAG (X-linked lissencephaly with abnormal genitalia) syndrome; X-linked lissencephaly-corpus callosum agenesis-genital anomalies syndrome
Parent terms: is a lissencephaly; is a X-linked monogenic disease; is a Urogenital Abnormalities
Evidence codes: IEA electronic annotation

Associated genes (2):
- al (aristaless): implicated via orthology, IEA based on ARX (Hsa)
- hbn (homeobrain): implicated via orthology, IEA based on ARX (Hsa)
